Organism: Homo sapiens
Source: Rat Genome Database disease ontology annotations
Evidence codes: EXP inferred from experiment; IAGP association of genotype and phenotype

Genes annotated directly (1):
- CACNA1F (calcium voltage-gated channel subunit alpha1 F): EXP from CTD; IAGP from ClinVar; IAGP from OMIM; 4 more

Disease: X-linked cone-rod dystrophy 3
A cone-rod dystrophy that has material basis in mutation in the CACNA1F gene on chromosome Xp11.
Identifier: DOID:0111007
Synonyms: CORDX3
Parent terms: is a cone-rod dystrophy; is a X-linked recessive disease
